# Acute lung injury

Organism: Homo sapiens
Source: miEAA, MNDR precursor

microRNAs (414):
hsa-let-7b, hsa-let-7c, hsa-let-7d, hsa-let-7e, hsa-let-7g, hsa-let-7i, hsa-mir-100, hsa-mir-106a, hsa-mir-106b, hsa-mir-107, hsa-mir-10a, hsa-mir-10b, hsa-mir-1179, hsa-mir-1180, hsa-mir-1181, hsa-mir-1183, hsa-mir-1202, hsa-mir-1207, hsa-mir-122, hsa-mir-1224, hsa-mir-1227, hsa-mir-1228, hsa-mir-1229, hsa-mir-1231, hsa-mir-1234,
hsa-mir-1236, hsa-mir-1245a, hsa-mir-1245b, hsa-mir-1246, hsa-mir-1247, hsa-mir-1249, hsa-mir-1256, hsa-mir-1258, hsa-mir-125a, hsa-mir-126, hsa-mir-1260a, hsa-mir-1266, hsa-mir-127, hsa-mir-1271, hsa-mir-1273c, hsa-mir-1275, hsa-mir-1286, hsa-mir-1287, hsa-mir-1290, hsa-mir-1293, hsa-mir-1296, hsa-mir-1297, hsa-mir-1299, hsa-mir-1301, hsa-mir-1303,
hsa-mir-1305, hsa-mir-130a, hsa-mir-130b, hsa-mir-132, hsa-mir-1322, hsa-mir-1323, hsa-mir-133b, hsa-mir-134, hsa-mir-135b, hsa-mir-136, hsa-mir-139, hsa-mir-140, hsa-mir-141, hsa-mir-142, hsa-mir-143, hsa-mir-144, hsa-mir-145, hsa-mir-1469, hsa-mir-146a, hsa-mir-146b, hsa-mir-1471, hsa-mir-147a, hsa-mir-147b, hsa-mir-148a, hsa-mir-148b,
hsa-mir-149, hsa-mir-150, hsa-mir-151a, hsa-mir-151b, hsa-mir-152, hsa-mir-154, hsa-mir-155, hsa-mir-15a, hsa-mir-15b, hsa-mir-16-1, hsa-mir-16-2, hsa-mir-17, hsa-mir-181c, hsa-mir-181d, hsa-mir-182, hsa-mir-1827, hsa-mir-183, hsa-mir-185, hsa-mir-186, hsa-mir-187, hsa-mir-188, hsa-mir-18a, hsa-mir-18b, hsa-mir-1909, hsa-mir-190a,
hsa-mir-190b, hsa-mir-191, hsa-mir-1915, hsa-mir-192, hsa-mir-193a, hsa-mir-193b, hsa-mir-195, hsa-mir-196b, hsa-mir-197, hsa-mir-198, hsa-mir-199b, hsa-mir-19a, hsa-mir-200a, hsa-mir-200b, hsa-mir-200c, hsa-mir-202, hsa-mir-204, hsa-mir-205, hsa-mir-208a, hsa-mir-208b, hsa-mir-20a, hsa-mir-20b, hsa-mir-21, hsa-mir-210, hsa-mir-211,
hsa-mir-2110, hsa-mir-212, hsa-mir-214, hsa-mir-215, hsa-mir-216a, hsa-mir-216b, hsa-mir-217, hsa-mir-22, hsa-mir-221, hsa-mir-222, hsa-mir-223, hsa-mir-224, hsa-mir-2355, hsa-mir-23a, hsa-mir-23b, hsa-mir-25, hsa-mir-26b, hsa-mir-27a, hsa-mir-27b, hsa-mir-28, hsa-mir-2861, hsa-mir-296, hsa-mir-297, hsa-mir-298, hsa-mir-299,
hsa-mir-29a, hsa-mir-29c, hsa-mir-300, hsa-mir-301a, hsa-mir-301b, hsa-mir-302a, hsa-mir-302b, hsa-mir-302c, hsa-mir-302d, hsa-mir-302e, hsa-mir-302f, hsa-mir-30a, hsa-mir-30b, hsa-mir-30d, hsa-mir-30e, hsa-mir-31, hsa-mir-3148, hsa-mir-3151, hsa-mir-3163, hsa-mir-3186, hsa-mir-3196, hsa-mir-32, hsa-mir-320a, hsa-mir-320e, hsa-mir-323a,
hsa-mir-323b, hsa-mir-324, hsa-mir-325, hsa-mir-326, hsa-mir-328, hsa-mir-330, hsa-mir-331, hsa-mir-335, hsa-mir-337, hsa-mir-338, hsa-mir-339, hsa-mir-33a, hsa-mir-33b, hsa-mir-340, hsa-mir-342, hsa-mir-345, hsa-mir-346, hsa-mir-34a, hsa-mir-34b, hsa-mir-34c, hsa-mir-361, hsa-mir-362, hsa-mir-363, hsa-mir-365a, hsa-mir-365b,
hsa-mir-367, hsa-mir-369, hsa-mir-370, hsa-mir-371a, hsa-mir-372, hsa-mir-373, hsa-mir-374a, hsa-mir-374b, hsa-mir-375, hsa-mir-376b, hsa-mir-376c, hsa-mir-377, hsa-mir-378a, hsa-mir-378b, hsa-mir-378c, hsa-mir-378e, hsa-mir-378f, hsa-mir-378g, hsa-mir-378h, hsa-mir-378i, hsa-mir-379, hsa-mir-381, hsa-mir-382, hsa-mir-383, hsa-mir-384,
hsa-mir-3940, hsa-mir-409, hsa-mir-410, hsa-mir-411, hsa-mir-421, hsa-mir-422a, hsa-mir-423, hsa-mir-424, hsa-mir-425, hsa-mir-4257, hsa-mir-429, hsa-mir-4306, hsa-mir-431, hsa-mir-432, hsa-mir-433, hsa-mir-448, hsa-mir-449a, hsa-mir-449b, hsa-mir-449c, hsa-mir-450b, hsa-mir-451a, hsa-mir-451b, hsa-mir-452, hsa-mir-454, hsa-mir-455,
hsa-mir-483, hsa-mir-484, hsa-mir-485, hsa-mir-487a, hsa-mir-487b, hsa-mir-488, hsa-mir-489, hsa-mir-490, hsa-mir-491, hsa-mir-492, hsa-mir-493, hsa-mir-494, hsa-mir-495, hsa-mir-497, hsa-mir-498, hsa-mir-499a, hsa-mir-499b, hsa-mir-500a, hsa-mir-500b, hsa-mir-501, hsa-mir-502, hsa-mir-503, hsa-mir-504, hsa-mir-505, hsa-mir-506,
hsa-mir-507, hsa-mir-508, hsa-mir-510, hsa-mir-511, hsa-mir-513b, hsa-mir-513c, hsa-mir-517a, hsa-mir-517c, hsa-mir-518b, hsa-mir-518c, hsa-mir-518e, hsa-mir-518f, hsa-mir-519b, hsa-mir-519c, hsa-mir-519d, hsa-mir-519e, hsa-mir-520a, hsa-mir-520b, hsa-mir-520c, hsa-mir-520d, hsa-mir-520e, hsa-mir-520f, hsa-mir-520g, hsa-mir-520h, hsa-mir-522,
hsa-mir-523, hsa-mir-524, hsa-mir-525, hsa-mir-526b, hsa-mir-527, hsa-mir-532, hsa-mir-539, hsa-mir-542, hsa-mir-544a, hsa-mir-544b, hsa-mir-545, hsa-mir-548b, hsa-mir-548c, hsa-mir-551a, hsa-mir-552, hsa-mir-557, hsa-mir-561, hsa-mir-564, hsa-mir-567, hsa-mir-569, hsa-mir-570, hsa-mir-571, hsa-mir-572, hsa-mir-574, hsa-mir-575,
hsa-mir-577, hsa-mir-582, hsa-mir-583, hsa-mir-584, hsa-mir-589, hsa-mir-590, hsa-mir-591, hsa-mir-592, hsa-mir-593, hsa-mir-595, hsa-mir-596, hsa-mir-598, hsa-mir-599, hsa-mir-600, hsa-mir-601, hsa-mir-602, hsa-mir-603, hsa-mir-605, hsa-mir-608, hsa-mir-610, hsa-mir-611, hsa-mir-612, hsa-mir-614, hsa-mir-615, hsa-mir-616,
hsa-mir-617, hsa-mir-619, hsa-mir-621, hsa-mir-622, hsa-mir-624, hsa-mir-625, hsa-mir-627, hsa-mir-628, hsa-mir-629, hsa-mir-630, hsa-mir-632, hsa-mir-633, hsa-mir-635, hsa-mir-636, hsa-mir-637, hsa-mir-638, hsa-mir-640, hsa-mir-641, hsa-mir-642a, hsa-mir-642b, hsa-mir-646, hsa-mir-647, hsa-mir-648, hsa-mir-650, hsa-mir-652,
hsa-mir-654, hsa-mir-655, hsa-mir-657, hsa-mir-658, hsa-mir-659, hsa-mir-660, hsa-mir-661, hsa-mir-662, hsa-mir-663a, hsa-mir-663b, hsa-mir-668, hsa-mir-671, hsa-mir-675, hsa-mir-708, hsa-mir-711, hsa-mir-718, hsa-mir-744, hsa-mir-758, hsa-mir-760, hsa-mir-765, hsa-mir-766, hsa-mir-767, hsa-mir-769, hsa-mir-873, hsa-mir-874,
hsa-mir-885, hsa-mir-922, hsa-mir-92b, hsa-mir-93, hsa-mir-933, hsa-mir-935, hsa-mir-938, hsa-mir-942, hsa-mir-944, hsa-mir-95, hsa-mir-96, hsa-mir-98, hsa-mir-99a, hsa-mir-99b
